Organism: Mus musculus
Source: Mouse Genome Informatics, Mammalian Phenotype annotations of single-gene genotypes

Genes whose perturbation gives this phenotype (1):
- Tshr (thyroid stimulating hormone receptor): Tshr<hyt>/Tshr<hyt> PMID:17932107

Phenotype: decreased bone mineral density of caudal vertebrae
reduction in the quantitative measurement value of mineral content of bone in any of the bony segments of the coccyx or tail
Identifier: MP:0021194
Synonyms: decreased caudal vertebrae bone mineral density; reduced BMD of caudal vertebrae
Parent terms: is a abnormal caudal vertebrae morphology; is a decreased bone mineral density of vertebrae
